Waddling gait
Homo sapiens, DisGeNET, all sources

UMLS: C0231712
Class: Sign or Symptom

Score 0.3 or more (4):
- L1CAM (L1 cell adhesion molecule)
- SOD1 (superoxide dismutase 1)
- MSL3 (MSL complex subunit 3)
- TTC19 (tetratricopeptide repeat domain 19)

Score 0.1 to 0.3 (107):
- COL10A1 (collagen type X alpha 1 chain)
- ACTA1 (actin alpha 1, skeletal muscle)
- ACAN (aggrecan)
- ALPL (alkaline phosphatase, biomineralization associated)
- BIN1 (bridging integrator 1)
- CFL2 (cofilin 2)
- CHAT (choline O-acetyltransferase)
- CHKB (choline kinase beta)
- COL2A1 (collagen type II alpha 1 chain)
- COL6A2 (collagen type VI alpha 2 chain)
- COL9A2 (collagen type IX alpha 2 chain)
- COL13A1 (collagen type XIII alpha 1 chain)
- COMP (cartilage oligomeric matrix protein)
- DAG1 (dystroglycan 1)
- DMD (dystrophin)
- DYNC1H1 (dynein cytoplasmic 1 heavy chain 1)
- DPAGT1 (dolichyl-phosphate N-acetylglucosaminephosphotransferase 1)
- EMD (emerin)
- FHL1 (four and a half LIM domains 1)
- FLNC (filamin C)
- FN1 (fibronectin 1)
- GFPT1 (glutamine--fructose-6-phosphate transaminase 1)
- HNRNPA1 (heterogeneous nuclear ribonucleoprotein A1)
- HNRNPA2B1 (heterogeneous nuclear ribonucleoprotein A2/B1)
- ITGA7 (integrin subunit alpha 7)
- LAMB2 (laminin subunit beta 2)
- LMNA (lamin A/C)
- LRP5 (LDL receptor related protein 5)
- MATN3 (matrilin 3)
- MMP13 (matrix metallopeptidase 13)
- MYH7 (myosin heavy chain 7)
- MYL2 (myosin light chain 2)
- MYO9A (myosin IXA)
- NEB (nebulin)
- NEFH (neurofilament heavy chain)
- NEFL (neurofilament light chain)
- PTH1R (parathyroid hormone 1 receptor)
- RYR1 (ryanodine receptor 1)
- SGCA (sarcoglycan alpha)
- SGCB (sarcoglycan beta)
- SGCG (sarcoglycan gamma)
- SLC18A3 (solute carrier family 18 member A3)
- SLC25A1 (solute carrier family 25 member 1)
- SNAP25 (synaptosome associated protein 25)
- VAMP1 (vesicle associated membrane protein 1)
- TGFB1 (transforming growth factor beta 1)
- TPM2 (tropomyosin 2)
- TPM3 (tropomyosin 3)
- TTN (titin)
- VCP (valosin containing protein)
- YY1 (YY1 transcription factor)
- COLQ (collagen like tail subunit of asymmetric acetylcholinesterase)
- LTBP4 (latent transforming growth factor beta binding protein 4)
- MBTPS1 (membrane bound transcription factor peptidase, site 1)
- CCN6 (cellular communication network factor 6)
- AP4M1 (adaptor related protein complex 4 subunit mu 1)
- HACD1 (3-hydroxyacyl-CoA dehydratase 1)
- NOG (noggin)
- CHST3 (carbohydrate sulfotransferase 3)
- MYOT (myotilin)
- PREPL (prolyl endopeptidase like)
- DNAJB6 (DnaJ heat shock protein family (Hsp40) member B6)
- SPEG (striated muscle enriched protein kinase)
- KLHL41 (kelch like family member 41)
- POMT1 (protein O-mannosyltransferase 1)
- AP4B1 (adaptor related protein complex 4 subunit beta 1)
- AP4S1 (adaptor related protein complex 4 subunit sigma 1)
- TRIM32 (tripartite motif containing 32)
- SYNE2 (spectrin repeat containing nuclear envelope protein 2)
- BICD2 (BICD cargo adaptor 2)
- SYNE1 (spectrin repeat containing nuclear envelope protein 1)
- AP4E1 (adaptor related protein complex 4 subunit epsilon 1)
- DSTYK (dual serine/threonine and tyrosine protein kinase)
- POC1A (POC1 centriolar protein A)
- TOR1AIP1 (torsin 1A interacting protein 1)
- GMPPB (GDP-mannose pyrophosphorylase B)
- SMARCAL1 (SNF2 related chromatin remodeling annealing helicase 1)
- MAP3K20 (mitogen-activated protein kinase kinase kinase 20)
- DPM3 (dolichyl-phosphate mannosyltransferase subunit 3, regulatory)
- DYM (dymeclin)
- QRICH1 (glutamine rich 1)
- UFSP2 (UFM1 specific peptidase 2)
- LMOD3 (leiomodin 3)
- SELENON (selenoprotein N)
- PLEKHG5 (pleckstrin homology and RhoGEF domain containing G5)
- HACE1 (HECT domain and ankyrin repeat containing E3 ubiquitin protein ligase 1)
- TRPV4 (transient receptor potential cation channel subfamily V member 4)
- SLC5A7 (solute carrier family 5 member 7)
- TRAPPC11 (trafficking protein particle complex subunit 11)
- IFIH1 (interferon induced with helicase C domain 1)
- FKRP (fukutin related protein)
- TMEM43 (transmembrane protein 43)
- PYROXD1 (pyridine nucleotide-disulphide oxidoreductase domain 1)
- MYPN (myopalladin)
- ALG2 (ALG2 alpha-1,3/1,6-mannosyltransferase)
- SLC39A13 (solute carrier family 39 member 13)
- FGD4 (FYVE, RhoGEF and PH domain containing 4)
- CANT1 (calcium activated nucleotidase 1)
- SYT2 (synaptotagmin 2)
- CLHC1 (clathrin heavy chain linker domain containing 1)
- ALG14 (ALG14 UDP-N-acetylglucosaminyltransferase subunit)
- ANO5 (anoctamin 5)
- DOK7 (docking protein 7)
- AGRN (agrin)
- SLC6A17 (solute carrier family 6 member 17)
- KBTBD13 (kelch repeat and BTB domain containing 13)
- TTN-AS1 (TTN antisense RNA 1)

Score below 0.1, mostly text-mined (2):
MUC1, MLYCD
